# tubulin-tyrosine carboxypeptidase (GO:0106423)

Organism: Mus musculus
Source: miEAA, GO Annotations indirect mature

microRNAs (17):
mmu-let-7b-5p, mmu-miR-140-5p, mmu-miR-185-5p, mmu-miR-1964-5p, mmu-miR-24-3p, mmu-miR-3104-5p, mmu-miR-3106-5p, mmu-miR-324-3p, mmu-miR-3473a, mmu-miR-3473b, mmu-miR-5114, mmu-miR-5135, mmu-miR-713, mmu-miR-741-3p, mmu-miR-762, mmu-miR-876-3p, mmu-miR-882
